MESCALINE
Homo sapiens, Probes & Drugs

Targets (18):
- ADRA2A (adrenoceptor alpha 2A): biochemical pActivity 5.05
- ADRA2C (adrenoceptor alpha 2C): biochemical pActivity 6.13
- HTR1A (5-hydroxytryptamine receptor 1A): biochemical pActivity 5.65
- HTR1B (5-hydroxytryptamine receptor 1B): biochemical pActivity 5.65
- HTR1D (5-hydroxytryptamine receptor 1D): biochemical pActivity 5.65
- HTR1E (5-hydroxytryptamine receptor 1E): biochemical pActivity 5.28
- HTR1F (5-hydroxytryptamine receptor 1F): biochemical pActivity 5.65
- HTR2A (5-hydroxytryptamine receptor 2A): biochemical pActivity 5.65
- HTR2B (5-hydroxytryptamine receptor 2B): biochemical pActivity 5.65
- HTR2C (5-hydroxytryptamine receptor 2C): biochemical pActivity 5.65
- HTR3A (5-hydroxytryptamine receptor 3A): biochemical pActivity 5.65
- HTR3B (5-hydroxytryptamine receptor 3B): biochemical pActivity 5.65
- HTR4 (5-hydroxytryptamine receptor 4): biochemical pActivity 5.65
- HTR5A (5-hydroxytryptamine receptor 5A): biochemical pActivity 5.65
- HTR5BP (5-hydroxytryptamine receptor 5B, pseudogene): biochemical pActivity 5.65
- HTR6 (5-hydroxytryptamine receptor 6): biochemical pActivity 5.65
- HTR7 (5-hydroxytryptamine receptor 7): biochemical pActivity 5.65
- NISCH (nischarin): biochemical pActivity 5.57
